Gene set: GOBP_POSITIVE_REGULATION_OF_CALCIUM_ION_TRANSPORT
Species: Mus musculus
Database: MSigDB 2026.2.Mm, GO biological process
Description: positive regulation of calcium ion transport
Exact source: GO:0051928

Members (119):
Cxcr4 Stc1 Xcl1 Ppp3ca Ccr1l1 Adcyap1r1 Cxcr3 Ccr1 Atp2c2 Crh Cxcl12 Cemip Bmp4 Ppp3r1 Agtr1a F2 Gjc2 Cldn16 Plcg1 Serpine1 Snca Adrb2 Cxcl10 Cacna1c Adrb1
F2rl3 Lilra5 Stim2 Camk2a Pdgfb Cacnb2 Strit1 Cxcl9 Cracr2a Atp2b2 P2rx1 Trpv2 Cav1 Asph P2rx5 Gpr39 Trdn Il13 Gper1 Capn3 Ank2 Npsr1 Rapgef3 Oga Lgals3
Atp2b1 Ppp3cc Isl1 Clec4b1 Lpar3 Gimap3 Cx3cl1 Akap5 Homer1 Ucn Gcg P2rx7 Bak1 Aplnr Cd19 Tspo Wfs1 Arrb2 Lhcgr Ednra Gsto1 Ntsr1 Bax Thy1 Itpr1
Grm6 Mchr1 Plp1 Hcrt Ccl5 Trpc4 Trpc3 Grin1 Ppp3cb Ms4a1 Ccl3 P2ry6 Atp2a1 Ccl2 G6pdx Cask Orai1 P2rx4 Gimap5 Cacna1d Pdgfrb Jak3 Trpv3 Wnk3 Trpc6
Creb3 Abl1 Cd4 Mylk Ptgdr2 Bdkrb1 Dspp Ffar1 Casr Akap6 Casq1 Pdpk1 Sri Drd1 Trpc1 F2r Ppp3r2 Aqp2 G6pd2
